Gene list: Esophageal cancer
Species: Homo sapiens
Database: Enrichr library Rare Diseases AutoRIF ARCHS4 Predictions
Set type: genes associated with a disease
Resource: https://amp.pharm.mssm.edu/geneshot/

Genes (200):
ARHGEF11, ATXN2L, PLEKHM2, GRN, TGOLN2, PPP6R1, SBNO2, TRAPPC10, ATRN, CERS2, GATAD2A, CTSZ, PFKFB3, MVP, P4HB, BAG6, LRP10, CTDSP1, CMTR1, NOMO1, ATXN7L3, NECTIN2, ADAR, KDM5C, GPR107,
OGFR, MYH9, ZDHHC5, RELB, ANO6, MOGS, DNM2, PACSIN2, RNF19B, SEPTIN9, MAN2B1, N4BP1, HELZ2, SNX33, RXRA, ATP13A3, CYFIP1, TRAF1, DHX38, SP1, INPPL1, GAK, CDC42BPB, PIM3, TMEM63B,
ELF4, PNPLA6, ANXA11, ICAM1, TJP2, ANAPC2, GCN1, KLF13, NOP9, SQOR, RRBP1, SLC39A14, TRIM25, SCAF1, NUCB1, PI4K2B, PTPN1, CEBPB, HNRNPL, SURF4, INF2, ABCC1, B4GALT5, FBRS, MGAT1,
SRC, SLC4A2, MGAT4B, SZRD1, MYO9B, ATP1A1, PTBP1, PBX2, CHPF2, ARHGEF2, TFE3, STK24, SBF1, SDF4, NIBAN2, FAM120A, RAB35, RAPGEF1, NOTCH2, LRRC59, CHMP4B, GRAMD1A, TMEM127, WDR1, BCL3,
CNOT1, PHRF1, SELENOP, GLUD1, KIAA2013, PLCB3, NINJ1, UBE2Z, HNRNPUL1, PRRC2A, ZC3H12A, SMG5, LASP1, ATXN1L, UBP1, ERGIC1, TMBIM1, UPF1, TAOK2, CTNNA1, DOT1L, HDLBP, UBR4, BLTP2, MYO1E,
ISY1-RAB43, TBC1D2B, KHNYN, WDR81, GRINA, CTDSP2, SEC61A1, CCAR2, ZC3H7B, HIRA, GAA, SPHK1, TICAM1, MINK1, TPCN1, TRIP12, ANKRD52, SEC16A, MLEC, SOCS3, MAPKAPK2, SNX9, VASP, IL13RA1, ADIPOR2,
SPSB1, ARFGEF2, PCNX3, RIPK1, TLN1, PARP4, NFKB1, PPARD, RAB5C, TEP1, GANAB, U2AF2, FOSL2, SLC39A7, HTT, CTNND1, IER3, LAMP1, RAD23B, TNIP1, NFE2L1, ABCD1, FLII, TNFAIP2, CANT1,
TM9SF4, CAPNS1, MMP14, TM9SF3, PLXNB2, SUPT6H, ACIN1, FURIN, ACTN4, TRIP10, EHD4, PICALM, IGF2R, NACC1, USP12, NDST1, AKT1, EHD1, KDM2A, INTS1, NFKB2, EIF4G1, APH1A, DLST, ERF
